Organism: Xenopus tropicalis
Source: Gene Ontology annotations
Aspect: molecular function
Evidence codes: IBA biological aspect of ancestor; IEA electronic annotation

Genes annotated directly: enables, IEA; IBA (5):
avpr2, avpr1a, oxtr, avpr2c, avpr1b

GO term: vasopressin receptor activity
Combining with vasopressin to initiate a change in cell activity.
Identifier: GO:0005000
Parent terms: is a G protein-coupled peptide receptor activity
